Organism: Caenorhabditis elegans
Source: WormBase phenotype annotations

Genes whose perturbation gives this phenotype (4):
- cyp-35D1 (putative cytochrome P450 cyp-35D1): (RNAi) WBPaper00046025
- bus-12 (uncharacterized protein): (allele) WBPaper00062695
- nhr-176 (Nuclear hormone receptor family nhr-176): (RNAi) WBPaper00046025
- trp-2 (Transient receptor ion channel domain-containing protein): (allele) WBPaper00062695

Phenotype: drug susceptible
Animals are affected by exposure to the drug.
Identifier: WBPhenotype:0002109
Parent terms: is a drug response variant
